# G protein-coupled receptor binding

Organism: Candida albicans SC5314
Source: Gene Ontology annotations
Aspect: molecular function
Evidence codes: IBA biological aspect of ancestor; IEA electronic annotation

Binding to a G protein-coupled receptor.

Genes annotated directly (2):
- GPA2 (guanine nucleotide-binding protein subunit alpha): enables, IEA; IBA
- CAG1 (guanine nucleotide-binding protein subunit alpha): enables, IEA; IBA

Identifier: GO:0001664
Synonyms: G protein coupled receptor binding; G-protein coupled receptor binding
Parent terms: is a signaling receptor binding
